Organism: Homo sapiens
Source: Enrichr library Rummagene transcription factors
Set type: gene sets mined from supplementary tables of open-access papers
Resource: https://rummagene.com/

Genes (130):
GALNT2 SLC30A10 IKBKE ARF1 AKAP11 SCUBE3 ODF1 IBA57 SPRR2A LRP12 LYPLAL1 ALPI GRHL2 KLF10 SPRR2G ANK1 BMP7 SACK1C FAM91A1 ACTBL2 ARFRP1 KRT80 COL23A1 AGXT ARSI
UQCC4 CYP11A1 ATP2B4 ZNF704 EIPR1 PPP2R5A HS6ST1 ZBP1 GATA5 GAL ZNF496 PLEKHA6 FOXP4 SDCCAG8 INSIG1 B3GNT7 PIM3 ANGPT1 TLR5 SMAD6 CCDC185 ECHDC3 TNS3 CHRND IER5
NUAK2 TLE3 MEF2A ICE1 BLOC1S4 SHISA4 ID2 SPRR2F MYMK ATP11A RBFOX3 SH3TC1 CDH4 NFAM1 PHLDA3 HEXIM1 SPRR2D IL6R ITPKB FHAD1 PLXNA4 AKIRIN2 LMNA ZNF532 MDGA1
PEMT KLF6 KCNN4 NES CCDC57 RNF223 ALPP RIPOR3 SERPINF1 CAPN9 COL18A1 NSMF TRIB1 ADAM12 RYBP KLHL38 IRX4 ALPG LAMA5 ACTA1 TMEM132E SOX18 TC2N IYD FBXO32
CRTC1 WNT4 SPRR2B TMEM74 CAPN8 ENPP2 SIK1 TPCN2 KIF26A ELK4 AKT3 GMPPA AGBL4 HAAO BMF LRRC55 SEMA6C CPLX2 UNC5A NMNAT2 HMX1 TMEM239 IGSF9 TMEM63C DDX18
PODXL SKAP1 SEC16B SPRR2E DLX4

Gene list: PMC9160255-41467 2022 30710 MOESM6 ESM.xlsx-DHT AR ASO Super enhancers-ENSEMBL AR
Study: PMC9160255
